Organism: Homo sapiens
Source: miEAA, miRTarBase mature

microRNAs (22):
hsa-miR-21-5p, hsa-miR-6895-3p, hsa-miR-6732-3p, hsa-miR-3977, hsa-miR-302c-3p, hsa-miR-6818-3p, hsa-miR-6849-3p, hsa-miR-4684-5p, hsa-miR-4803, hsa-miR-1283, hsa-miR-4421, hsa-miR-548s, hsa-miR-5189-3p, hsa-miR-4786-5p, hsa-miR-339-5p, hsa-miR-3190-5p, hsa-miR-3926, hsa-miR-5699-3p, hsa-miR-10b-5p, hsa-miR-593-3p, hsa-miR-520f-3p, hsa-miR-10a-5p

microRNA set: ELOVL7
